# Melanoma (part 1 of 2)

Organism: Homo sapiens
Source: Harmonizome dataset DISEASES Text-mining Gene-Disease Association Evidence Scores 2025
Set type: disease
Association: gene-disease associations from automated text-mining of biomedical literature
Measurement: association by text-mining

A malignant neoplasm derived from cells that are capable of forming melanin, which may occur in the skin of any part of the body, in the eye, or, rarely, in the mucous membranes of the genitalia, anus, oral cavity, or other sites. It occurs mostly in adults and may originate de novo or from a pigmented nevus or malignant lentigo. Melanomas frequently metastasize widely, and the regional lymph nodes, liver, lungs, and brain are likely to be involved. The incidence of malignant skin melanomas is rising rapidly in all parts of the world. (Stedman, 25th ed; from Rook et al., Textbook of Dermatology, 4th ed, p2445). A malignant, usually aggressive tumor composed of atypical, neoplastic melanocytes. Most often, melanomas arise in the skin (cutaneous melanomas) and include the following histologic subtypes: superficial spreading melanoma, nodular melanoma, acral lentiginous melanoma, and lentigo maligna melanoma. Cutaneous melanomas may arise from acquired or congenital melanocytic or dysplastic nevi. Melanomas may also arise in other anatomic sites including the gastrointestinal system, eye, urinary tract, and reproductive system. Melanomas frequently metastasize to lymph nodes, liver, lungs, and brain. (Experimental Factor Ontology, EFO_0000756)

Genes (6146):
CTLA4, BRAF, CD274, CD8A, PDCD1, CD4, IFNG, IL2, PMEL, TP53, NRAS, AKT1, EGFR, PIK3CA, MITF, TYR, PIK3CG, PIK3CB, PIK3CD, ERBB2, TGFB1, LAG3, PTEN, CDKN2A, MTOR,
CSF2, HAVCR2, KRAS, TNF, FOXP3, CD80, KIT, STAT3, CTNNB1, MYC, PDCD1LG2, CD28, GZMB, IL6, BCL2, CD86, IDO1, IL10, IFNA1, CTAG1B, MC1R, MAGEA3, PTPRC, CDK4, CASP3,
CD44, CCND1, CDH1, HIF1A, GAPDH, MAP2K1, SOX10, TNFRSF9, DCT, TIGIT, EGF, ACTB, ITGAM, SRC, IL1B, MMP9, PRF1, GNA11, ANXA5, CD40, IL15, TERT, GNAQ, DDX53, HLA-A,
MAPK3, CXCL8, FN1, IL4, CXCL10, CD276, ALK, TNFRSF4, KLRK1, MMP2, PARP1, CXCR4, TYRP1, CD19, NF1, ITGAX, CXCL9, PXDN, BIRC5, BRCA1, KDR, PXDNL, ESR1, MLANA, RAF1,
CCR7, BCL2L1, STAT1, CD34, MAGEA1, CXCL12, SNAI1, PECAM1, CCL5, IFNA2, ALB, CCL2, HRAS, MDM2, NFKB1, FGF2, IFNB1, JUN, CDH2, FCGR3A, FASLG, MET, BAX, NCAM1, CD69,
FCGR3B, ATM, ICOS, IDO2, PRAME, PROM1, ITGAE, ARG1, CXCR3, EZH2, CD68, CASP8, TLR7, IL17A, HSP90AA1, MCL1, CD47, EPCAM, ZEB1, HSP90AB1, ICAM1, BRCA2, CSPG4, PDGFRB, SELL,
IL1A, ENTPD1, TLR9, TLR4, PIK3C3, TLR3, JAK2, AXL, CASP9, CYCS, SOX2, CD27, CD163, CSF1R, ABL1, IGF1R, TNFRSF18, IL7, PTK2, CD40LG, SNAI2, CDK2, HDAC9, CSF1, IDH1,
CDKN1A, CXCL1, HGF, CXCR2, IL18, CGAS, NTRK1, MUC1, JAK1, NT5E, IFIH1, CCL4, GZMA, EIF2AK3, ERBB3, RET, TBX21, FLT1, H3-3B, B2M, CEACAM5, HSPA4, H3C12, BTLA, CALR,
GSK3B, RHOA, PTGS2, NOTCH1, CDK6, BCL2L11, NCR1, MCAM, ABCB5, IFNA17, MAGED4B, H3-4, STK11, MRC1, H3-5, H3C13, CD247, PDGFRA, MAGED4, LOX, IL13, CDK1, WNT5A, BAP1, LAMP1,
CD226, LGALS9, ARAF, IFNA4, CCR2, INS, CCK, PTPN11, MPPE1, IL24, VEGFC, CD63, IFNA5, CD24, IFNA6, IFNA13, IFNA8, IRF1, IFNA21, IFNA7, E2F1, IFNA10, IFNA14, PCNA, IFNA16,
RPS6KB1, PGR, NANOG, AR, NGFR, DNMT1, CCL3, IRF3, CCL21, TWIST1, STAT5B, MGMT, CXCL11, STAT5A, CCNL2, CCR5, MIA, XIAP, IL7R, SMAD4, FLT3, IGF1, PVR, MMP14, TCHP,
EPHA2, POU5F1, SIRPA, EIF1AX, CD1C, TNFSF9, KLRC1, CREB1, MLH1, NCR3, HMGB1, CD33, TNFSF10, CHEK1, EOMES, CHEK2, S100B, POMC, BATF3, ARG2, CD70, CD1D, ROS1, CD38, CDC42,
CCL22, TCF7, CSF3, CDH17, KITLG, FGFR1, TNFRSF10B, CXCL13, MSLN, SLC2A1, TNFSF4, CCNB1, MYD88, BECN1, AIM2, THBS1, VCAM1, KRT7, WT1, TLR2, GATA3, ABCG2, MSH2, LGALS9C, LGALS9B,
IDH2, KLK3, FLT4, EP300, KLRG1, FLT3LG, PDPN, CD9, CD83, ZEB2, FOS, PLK1, KRT20, LDHA, CCL19, KDM5B, SMAD2, FGF7, KLRD1, MAPK1, FGF4, CDKN1B, ABCB1, CDH5, CCNA2,
FGF3, FAS, CASP1, MSH6, MMP1, CDKN2B, PKM, FOLH1, ERBB4, FGF5, SPP1, EPAS1, AKT3, LGALS3, TNFRSF1A, CXCR1, ARID1A, ITGB1, PMAIP1, FGF9, CA9, FGF10, MAGEA4, YAP1, FUT4,
FOXO3, FGF18, FGF17, POLE, CD81, FGF6, FGF16, NFKBIA, HNF4A, CXCL5, FGF20, FGF22, MYCN, PXN, FGF8, CAV1, TBK1, FGF13, APAF1, IRF4, TEK, LCK, ALDH1A1, SMARCA4, SMAD3,
CXCL2, BRD4, SHH, TGFBR2, HLA-B, ERVW-1, H2BC21, PAX3, FOXO1, IL5, VTCN1, FOXM1, HDAC1, PRKDC, ATG5, KLF4, PPARG, LEF1, EWSR1, CCL20, RPS6KA1, VSIR, SDC1, SYP, LOC102723996,
MAVS, IL2RA, BIRC7, PMS2, HLA-C, S100A4, TNFRSF10A, KRT5, NCR2, CD3E, TLR8, RAB27A, IFNAR1, CCNA1, TNFRSF8, PLAU, MICB, EIF2AK2, HLA-E, MDM4, TGFB2, SEPTIN4, FBXW7, TRPM1, FGFR3,
ARID2, STAT6, DICER1, IL15RA, HSPA5, TFRC, SIRT1, GLI1, DNMT3A, BMI1, PTCH1, TIMP1, CLEC9A, ENO2, ERV3-1, MMUT, FCGR2B, TNFRSF14, ERVFRD-1, COMMD3-BMI1, IL3, GLB1, NRP1, ACKR2, CFLAR,
CTSS, PHGDH, DIABLO, NES, FGFR2, NECTIN2, IL2RG, SCARB1, CD8B, RELA, TET2, CEACAM1, AURKA, LY75, LY75-CD302, ADORA2A, THY1, ICOSLG, MAPK8, MTAP, PBRM1, GRB2, MMP3, TK2, CTSB,
CXCR6, SOCS1, EIF4EBP1, GPNMB, IRF7, NFE2L2, AOC3, KEAP1, AXIN1, CD74, FCGR1A, CCL17, COL18A1, ETS1, CD1B, FCGR2A, CD96, B3GAT1, DNAH8, MYB, NLRP3, ANGPT2, GPC3, RB1, POU3F2,
IFNGR1, ANXA8, BCR, HLA-G, SDHC, DHX58, CLTA, TSC2, ALCAM, IKBKB, MAGEC2, EIF4E, ATRX, TGFA, VTN, PRKACB, VCL, MAGEA2B, CD36, CD160, CD1E, TOX, CCRL2, SLC45A2, CASP7,
IL22, WEE1, RAG1, SOX9, NF2, PALB2, TPX2, MAGEA2, MMP7, RAD51, PPARGC1A, KDM1A, SSX2, SCARB2, RASA1, TGFBR1, PRKACA, CCR6, GPT, CD1A, IL13RA2, AKT2, MAGEA12, SMARCB1, PRKACG,
PLG, CDKN3, XCL1, IL3RA, IL2RB, BIRC2, AFP, CXCL16, SETDB1, TFE3, RAG2, MME, AHR, RPS6KA3, VIM, DNMT3B, TTN, CXCR5, GZMK, L1CAM, ATG7, HMOX1, CX3CR1, CCN2, PPP6C,
EML4, IL9, SPDL1, TSG101, ITGA2, IGF2, ENG, CHUK, CD244, SLC16A3, PRKCA, RHOC, TRAF6, WNT3A, BCL6, ULK1, KAT2B, RIPK1, HDAC6, MAF, SDCBP, ITGAV, SLC44A4, CCNE1, NME1,
CD99, CD2, METTL3, MUC16, AGO2, GPX4, CRP, SELE, BSG, FADD, GSDME, IL33, NTRK3, MAP2K2, VEGFD, H2AX, SYK, FOLR1, RASSF1, STAT2, NOTCH2, ITGB3, BTK, OCA2, LYVE1,
IRF8, FYN, DKK1, ZAP70, SKP2, ADAM10, EGR1, SLC16A4, ULBP2, PLCB4, CEP70, MAP3K8, FOSL1, CD3D, TIMP2, PRDM1, NKTR, PGF, SLC1A5, JAK3, AURKB, XCR1, CCR8, HSP90B1, MX1,
HMGA2, NPM1, ULBP1, DNTT, CD99L2, SQSTM1, PAX8, PSMB9, FASN, MAGEA10, POTEF, TDO2, SOX4, YY1, ILK, SLCO6A1, HBEGF, PRDM16, SOCS3, YBX1, HDAC2, RICTOR, KRT19, TYRO3, GLI2,
CCN1, RPS6KA2, REL, CD209, JAG1, RUNX1, LATS1, POSTN, NEDD9, CTTN, MAP1LC3B, TAPBP, NKX2-1, GNLY, CD58, CIITA, H2AC18, SERPINE1, GAS6, FOLR2, H2AC20, TERF2IP, DROSHA, CALM3, PLAUR,
KRT14, SPARC, BIRC3, GLS, ITGA4, CD5, YTHDF1, ADAM17, SETD2, IL6R, CCL8, SELP, FTO, MYH14, IL1R1, WNT1, ATF3, TNFSF11, POLD1, XBP1, HSPB3, ALKBH5, HK2, RUNX3, CCND2,
CCL18, GSDMD, NGF, PLEK2, CALML5, CALML3, CCR1, ITGB2, HDAC3, MIF, CD22, IL11, PREX2, TFEB, ABCC1, AXIN2, CYSLTR2, TOP2A, SOS1, CD82, ANXA1, TXN, CDX2, CALML6, KAT2A,
TJP1, CD207, BCAR1, ROCK1, CFL1, CALML4, GLS2, THBD, KMT2C, PLEK, HSPB1, TIMP3, AREG, RELB, TP53BP1, HCLS1, NKG7, RPTOR, RPS6KB2, LILRB1, CISH, BCL2A1, PDGFB, CCND3, CLEC10A,
ITGA5, TET1, CDC25C, NUCLEOLIN, EIF2AK4, ITGA6, KRT8, BTRC, NLRC4, MMP13, CXCL3, ENO1, ELN, PDCD4, MYOG, CTCF, PRMT5, ANGPT1, GRM1, ASS1, CEACAM8, VCAN, RABIF, MAGEC1, HLA-DRA,
EZR, CREBBP, SP1, TMC6, SF3B1, SIGLEC1, NLRP1, EDNRB, CYLD, MAGEA6, SLC7A11, EIF2S1, ISG15, DUSP6, CD200, TYK2, SHC1, STUB1, BCL2L2, BNIP3, FOXD3, ITGA1, ACKR4, NR4A1, MSR1,
YTHDF2, XPA, SDHB, LRP1B, CX3CL1, XRCC6, LGR5, PCSK9, GFAP, RIPK3, ELAVL1, BATF, CHGA, CTRL, ATR, ARF6, MAPK14, ANXA2, SLAMF6, NOTCH3, TYMS, EDN1, RAD50, MERTK, IL4R,
HSPB2, CTAG2, MAGED1, CADM1, NFATC2, PSMB8, PIK3R1, ARNT, KDM5A, PTGER4, NOS2, ANPEP, IKBKE, SRY, GZMH, MELTF, CANX, CCR10, GADD45A, CYP19A1, CCL7, BMP4, NCR3LG1, ERN1, FAT1,
ERCC1, RREB1, CFL2, SMO, HSPA8, TFAP2A, GJA1, HPRT1, IZUMO1R, CDK9, INSR, KDM6A, RUNX2, GPC1, TBL1X, FGF1, LAMP3, IRF9, LEP, EPHA1, RARA, TLR5, ERCC2, ATG12, TP63,
MKI67, LMNA, NECTIN1, RTL10, CCR9, FSCN1, MYOD1, E2F3, ESR2, RRM2, IGF2BP1, NQO1, KIR2DL1, KLRB1, FLNA, KISS1, CDH3, TBP, SLC3A2, EFNA1, METTL14, BARD1, FURIN, COL1A1, VWF,
CDC25A, MLKL, FGL1, STING1, ATP7A, ASIP, ANO1, GSDMA, CALD1, DLL4, FOLR3, ZUP1, ETV1, SMAD7, SKP1, SRSF1, MAP3K5, HMGCR, TRAF3, IGF2BP3, MAPK7, KMT2D, ADAR, SPI1, S100A1,
CCL1, CD79A, OSM, EHMT2, MAGEA11, IGFBP3, GPX3, PSCA, HNRNPC, CASP4, APOE, NRG1, KLRC2, TPTE, ACLY, WHR1, FOXA1, IRF5, CXCL14, ATF6, MSN, ITGAL, HSPA1B, SUZ12, NTRK2,
LOC102723407, GPX2, PI3, ETV4, CDK7, PTK2B, F3, NLRC5, NOG, CLEC7A, KRT18, APEX1, ENPP2, LTF, CLEC4G, LATS2, CDK8, RPS6, RALA, LRP6, IFI16, DDR2, RALGDS, PGK1, PPARA,
CD48, LYN, VAV1, TLR1, FGFR4, TNFSF18, SSX2B, LMNB1, VEGFB, CR2, IRF2, ATP12A, DVL1, CYBB, TGFB3, ATP4A, CLEC4C, IFNGR2, HNRNPA2B1, USP7, PEBP1, DPP4, EDN3, BRMS1L, FAP,
IKBKG, TBX2, CUL3, MAP3K1, BRMS1, MPO, AKT1S1, CYP3A4, IL32, IFNAR2, IFIT1, LRP1, HCST, H4C6, PLCG1, STAT4, LRP5, CCL11, CD3G, MAP2K4, RBPJ, NOTCH4, TLN1, S1PR1, ID2,
MS4A1, CALB2, CEBPB, RHEB, POT1, SRSF2, ELANE, XPO1, DGCR8, RAC2, DHFR, FCER1G, TMIGD2, SELPLG, CUL1, TOP1, GPX7, IRS1, PREX1, LIF, GDF15, GPX8, LTA, NFATC1, DDR1,
SPHK1, BBC3, HOXA9, RAB5A, GPX5, PDK1, PDIA3, RDX, PSMD5, TCF4, TIAM1, PPBP, XRCC5, MTDH, ID1, ITGB4, PAX5, ATF4, IGFBP2, MMP12, CDA, PIWIL4, PIWIL1, GPX6, CEBPA,
EPO, CDC20, SIGLEC7, ARID1B, CTSD, CCL27, SLC7A5, BANF1, TLN2, SPN, IRAK1, DDIT3, CDK12, GOLPH3, SLC2A3, LILRB2, SREBF1, TG, NFKB2, CHI3L1, EIF5B, DUSP4, CD52, DHODH, RBM15,
SIGLEC15, NTAN1, ADA, PSAT1, YTHDC1, CDK5, SIRT2, PSMB10, GSK3A, UCHL1, H4C7, ODC1, RTN4R, RNF43, GSDMC, DDB2, CLPTM1L, CD46, TRIM28, EIF4A1, JAG2, TNFRSF17, NOX4, ANGPTL4, ETV6,
RORA, TERF1, KDM6B, XRCC1, COPS5, HOXD13, SDC4, LTBR, STMN1, COL1A2, WTAP, PDPK1, KMT2A, DAPK1, SLC16A1, DLL3, MFGE8, CSNK1A1, PDGFA, PTPN1, GSTP1, SPRY4, NEDD4, EREG, BDNF,
F2R, SERPINB5, CD55, MMP8, HLA-DRB1, EIF4G1, P2RX7, KAT5, WIF1, SOD2, RAD51C, KLF2, SPOP, APC, CMTM6, CPT1A, CASP2, ULBP3, PTGDR, TPBG, CD7, NELFCD, TYROBP, MUC4, SST,
BRD2, SUFU, NCOR2, ESS2, APP, SLC5A5, TET3, U2AF1, RAB27B, VHL, DKK3, DAXX, LUM, CD151, TNFRSF1B, DDX3X, SFRP1, HDAC4, NDRG1, CCR3, NOD2, IL10RA, RHOB, TWIST2, TRADD,
GNAS, TBX3, NAIP, FZD7, HMMR, EFNB2, NDN, CTNND1, SMARCA2, KIR3DL1, MT1E, GUSB, MDK, TMPRSS2, CTSL, LIN28A, TIE1, MUTYH, FH, SFRP2, MSH3, KIR2DL3, LAYN, HHLA2, CCL25,
PYCARD, TIPARP, ID3, ITGA3, WRN, CCNE2, SPRED1, RBX1, CRK, THBS2, AGER, PIP, KIAA1549, NAMPT, ABCA1, SUV39H1, DCN, PF4, TNFSF14, GSR, H2AZ1, IGF2R, ALDH1A3, GAB2, IKZF1,
S100A6, HEY1, RAB11A, DUSP5, PPIG, VDAC1, RAC1, YTHDF3, PFKFB3, EIF4A2, GSDMB, PTPN2, SATB1, HDAC8, EPHB4, ETS2, CLDN7, PDGFC, XPO5, KSR1, TIMD4, LOXL2, SPRY2, RARB, CBL,
TNFSF13B, TACSTD2, OCLN, MAGED2, E2F2, VIRMA, EGLN1, EPHB2, TSPAN8, FTH1, ACE, PVRIG, CLDN1, NUMBL, MC3R, DLL1, XCL2, HLA-DMA, PSMA7, SIRT3, LILRB4, ADRB2, PAK4, ASPG, FANCD2,
BST2, PPARD, EXO1, ACSL4, MAPK11, FOXC2, MAPK13, NCOA3, LAIR1, SSX1, NRP2, ASXL1, SIGLEC10, SDHA, SIRT6, MAGEA9, SLAMF7, RASA2, TPCN1, STAG2, CDKN1C, DDB1, CDKN2C, IQGAP1, SEMA4D,
LAMP2, DNAJB7, TRPV1, MAPK12, LIN28B, ATG3, ALPP, ZC3H13, TXNIP, NR3C1, DOT1L, CDH11, PIK3R2, IGF2BP2, HPSE, CD200R1, SLC24A5, LIMK1, TK1, MAP3K7, ORAI1, WASL, IFNL1, FOXP1, MAP2K3,
NCOR1, JUND, BMF, SALL4, YTHDC2, CTBP1, NUMB, EEF2, MAP1LC3A, AGT, INPP4B, GABPA, ATF1, DUSP1, FANCA, KLF5, CLU, EEF1A2, LGALS4, BIRC6, PSPH, IL21, TXNRD1, MMP10, FUS,
ACKR3, BMP2, HAO1, STAB1, MAGEA9B, NUTM1, OLR1, DDIT4, SNCA, TGFBI, PTS, SOS2, ANTXR1, EGR2, BHLHE40, TRAT1, SNX31, IL21R, IGFBP7, AFDN, SHMT2, FABP5, PRMT1, FUT8, MBD4,
SIAH2, FCGRT, CDC6, GATA2, MICA, SGK1, IFIT3, CSK, IFI30, CTSK, TBC1D16, ARRB2, WNT2, PTHLH, BUB1B, SLAMF1, BAK1, SMPD1, HDGF, ERCC3, ADAM9, ASNS, RSPO1, GNA12, CASP6,
TRIM24, LPAR1, TRPM8, TPM3, ACVR1B, ACKR1, CXCL6, TCF3, KDM5C, PNMA3, NOX1, RAD51D, TNKS, BUB1, YWHAZ, STX17, CYP1A1, TANK, NECTIN4, CHKA, BRD3, MYCL, ATG13, OAS1, ADPGK,
TWSG1, HLA-DPA1, MAP1A, TAC1, GRP, AMBP, STIM1, EPHA3, NEDD8, PRL, ITK, SMPD3, PFKM, HDAC11, LIFR, KISS1R, TTK, IGFBP5, CTHRC1, TFEC, NCOA4, PHLPP1, OLIG2, GAGE1, GLI3,
ARRB1, ATF2, RND3, MST1R, RACK1, EMB, GZMM, GABARAPL1, GATA1, RAB22A, RRAS, NOD1, RB1CC1, NLRP6, TEAD1, MAPK9, HSPG2, CRBN, DNAJB1, MAP2K5, RPLP0, ING4, HCFC1, DHFR2, H6PD,
KCNN3, TFAP2C, USP13, ADIPOQ, PTN, TSLP, HCK, G6PD, FABP4, B4GALNT1, DEK, BNIP3L, IL17F, SREBF2, INPP5D, HLA-DQB1, BCL3, HNRNPK, MMP11, DKK2, GPT2, ZBTB16, PROX1, CAMP, SPAM1,
ALKBH1, MGAT5, SH3PXD2A, SOCS2, ASAH1, ICAM2, MMP16, SESN2, CRKL, ATG16L1, FDX1, APOBEC3B, MX2, TNFAIP3, GABARAPL2, ZNF683, USP9X, GNRH1, KIR2DL4, KCNA3, BRAP, UBE2I, CSMD3, SRSF3, WNT11,
CCL13, DES, EFNA2, XAF1, RGS1, HNRNPA1, SUMO1, LDLR, TRRAP, CSF3R, ETV5, NAPSA, C1QA, HOXB13, MELK, IRAK4, PAEP, ATG14, CDT1, BMP7, WWTR1, MS4A2, GRM3, LGALS1, P4HA1,
PLAT, PMS1, SLC9A1, CDCA8, NME2, AMBRA1, PDE5A, PRKAR1A, ANG, S100A2, MYO5A, TNFRSF25, MEN1, IL34, SRF, ALOX5, ARHGAP35, UPRT, IL4I1, PTPRT, CCN4, CCNB2, PTPRD, SEMA3A, GSN,
EEF1A1, TP73, PPM1D, ROCK2, LCP2, PTK7, UBE2C, RECK, NONO, TDG, BRD9, SHMT1, CYP1B1, PANX1, KLRF1, ITPR3, PRKN, NOS3, EPHB6, SERPINB2, CLEC1B, CTSG, IL12RB2, BIK, KRT10,
BGN, TFAM, DGKA, TFPI2, ALDH7A1, NAALADL1, UVRAG, HAS2, GPR143, AICDA, S100A7, PLXNB1, PTTG1, F8, FOXN1, HLA-F, PARK7, C3, TUG1, FAT4, UBE2S, EPHA4, MCF2, ASCL1, IFITM1,
RPSA, C3AR1, PROK2, RORC, PTPN6, RNASEL, HSPA9, SLC2A4, MACROH2A1, H1-0, AGFG1, BTN3A1, HAPLN1, RYK, TNKS2, ESRP1, COL3A1, ITCH, KIF11, TACC3, PTMA, WNT7B, ST8SIA1, TRIB3, IFIT2,
ENDOG, ROBO1, ALPI, ITPR1, STN1, CYP24A1, CD59, KRT17, CD101, CLDN5, SLC31A1, LPAR5, PBK, CYP27B1, CD6, AHNAK, PAK1, MGLL, SDCBP2, SERPINB9, C5AR1, CARD11, MVD, IL12RB1, CDC25B,
TBCE, TNFRSF12A, GLUL, TFDP3, IFNE, BPTF, MLLT3, KRT15, FZD1, SIGLEC9, IL1RN, LGMN, TEAD4, CDH13, DNM1L, U2AF2, PTP4A3, CASP10, NR4A3, PNMA2, NKX3-1, IL16, SPANXA2, TYMP, ITIH4,
TUBB3, PTGES, MARCKS, HLA-DQA2, RAET1E, XRCC3, E2F4, FKBP5, WDR18, CTRB1, HOXB7, MED12, MLST8, RRM1, ERCC5, CD248, UHRF1, FLOT2, MYBL2, CLDN4, CDC37, SPANXA1, ARF1, GBP1, ALPG,
FKBP1A, FLCN, SOX5, RCOR1, CD79B, AMOT, NSD2, HLA-DQA1, LCN2, TRAF1, MAGEB2, ADGRG1, ALDOA, MAML1, MADCAM1, GPI, LIPT1, ESRRA, COL17A1, BRDT, BRD7, MAU2, RBM10, FLG, BIVM-ERCC5,
DVL2, S100A11, IHH, LRIG1, SAV1, EFNA3, TCF7L2, ERBIN, FOSB, UBE2N, FEN1, TPI1, GSTM1, CSAG3, CTRB2, OGG1, PPP2R1A, NID1, FOXO4, SSX4, TIRAP, SERPINA1, PDCD6IP, PDHA1, VAV2,
ICAM3, SLC27A2, SERPINE2, FOXC1, TPCN2, PINK1, TGM2, WASF2, GDNF, TRIM33, KNG1, PARP2, RALBP1, RBM15B, OAS2, ALPL, FLG2, RCC1, SLIT3, GATA6, TTR, LAMA4, TIGAR, PAX7, GCLC,
TGFBR3, CYP1A2, STEAP1, LAMC2, ITGA2B, DHX9, SPHK2, RNF2, CDR2, KIF20A, FPR1, MCM3, KRT1, SDHD, ATG4B, P2RY2, RAPGEF3, LMNB2, ANXA6, IKZF2, PTK6, CD37, SSTR2, ELF3, LTB,
PTGER3, FABP7, HSPA1A, PLEKHM3, ST6GALNAC5, DSC3, PAX6, RBBP8, PRKCZ, WDR5, KPNA2, HYOU1, KDM4A, KDM4C, MRE11, FRZB, PIK3R3, ERAP1, METTL16, IL17RA, ABCC2, PTGS1, CLEC12A, TLR6, BTG2,
SMPD2, KCNN4, CASP5, TINF2, NUBP2, PIK3R4, WAS, MCM7, EFNA5, HNRNPDL, TNFSF8, CEL, BCL10, ACTA2, WNT4, AIF1, NECTIN3, MCM4, SOD1, SCD, SSX4B, SRPK1, DCK, CTCFL, RAD21,
IFNK, NR4A2, ADGRE5, FOSL2, CLDN18, TNFRSF11B, SFN, NFE2, CPEB1, SCRIB, PPIA, EDNRA, ADAM12, PRKD1, GNA13, TP53INP1, NUAK1, POLR2A, GBP2, RASGRP3, NUPR1, PTGER1, MAPKAP1, CRYBG1, TUBB,
TCF12, APOA1, DUSP12, SYNE1, PLXNC1, SCIN, MAP3K2, SPRR1B, VASP, ACSL3, HNMT, PDGFD, CENPF, EPRS1, CYP27A1, PROS1, FLNB, XPR1, RAB7A, HRK, UBE3A, P4HA2, ARHGDIA, EFNB1, DOCK1,
MAPKAPK2, FANCC, P4HB, CKB, MDC1, USP5, WNT3, JMJD6, CIB1, TRDMT1, FZD9, FHIT, PGM1, C1R, CR1, TACC1, ITGB5, TRPM7, SND1, NFIB, NEK2, LRRC32, SLIT2, RAD52, FKBP4,
PRSS1, A2M, HNF1A, LOC112694756, ILF3, RHO, SIRT5, RPL13A, CCL15, FBP1, TLE1, PCK1, RAB38, CEACAM6, RALB, RCVRN, PLAAT4, RASGRP1, S100A13, DKK4, GLIS2, STK3, CDKN2D, HUWE1, RBL2,
MRTFA, USP15, KLF6, CD177, USP22, DLAT, CKM, CSAG2, ACSS2, SUCO, BACH2, AIFM2, INHBA, MAP1B, COL11A1, TRIM25, MSI1, BAD, GATA4, NDC80, SPRY1, WWOX, RPL5, FZD5, EGLN2,
GCG, S100A10, BIN1, TAL1, PPP1R15A, XAGE1A, HIPK2, IGFBP1, TNFRSF10D, RPS6KA5, COL4A2, MTSS1, ADGRE2, XRCC4, PTBP1, BCAT1, RBMX, ING3, CARM1, USP8, MAGEL2, IL20RB, ASPSCR1, CA4, MMP28,
SGK3, AGTR2, SIX1, NFIL3, PRKCD, PSME1, GOT2, KYNU, CMKLR1, ZNF185, MARCO, DPH3, DKC1, PHLDA1, ROR1, IRS2, SOX11, TOX2, CKMT2, PRRX1, DEPTOR, AKAP12, SERPINA3, PFKP, GART,
FGF19, CKMT1B, IL20RA, TOP2B, DNASE1, KIF5B, MAP1S, PORCN, IKZF3, CSDE1, PLA2G6, OTUB1, ASAP1, RAPGEF4, LAP3, SMURF1, SMURF2, SIRT7, ZBTB46, TNFSF15, IL10RB, PF4V1, USP28, KDM3A, MYH9,
ST6GAL1, ATP2C1, MAGEA8, F11R, PTPN22, FLOT1, RNF5, ALOX15, VSIG4, H3-3A, SMARCC1, EEA1, DDX5, RARRES2, TRPV2, SERPINB3, ZBP1, NFAT5, EGLN3, CA12, CUL4A, TIA1, CCL24, PRDX1, RNASE1,
CAMKK2, NBR1, IGSF11, C1QB, BID, PPP1R13L, PDHB, CTBP2, ACE2, APOB, MYL9, TNFSF12, SLFN11, DSG2, CLDN6, MB, MAP3K11, HIF3A, MAP3K9, ABCC3, ING1, IL26, USP14, CUL2, ASL,
LRRC15, FZD2, MC5R, PIK3C2A, TRIB2, S100A8, UBE2K, NR0B2, KIF2C, NTHL1, TNFRSF21, NCK1, PAX2, NFKBIE, CCDC6, ZNF569, FOXA2, ZNF436, CDC7, FAT3, DAPK2, PRKG1, TNFRSF10C, CA2, REN,
ZNF44, TNK2, ZNF501, YES1, PACC1, HDAC10, MFN2, IL23R, FDPS, TOP1MT, SFPQ, PJVK, USP18, ACVR2A, WNT5B, CCN3, ZNF763, ZRSR2, ADORA3, CSNK2A2, TERF2, DUOX1, LILRA4, COX8A, ZNF629,
RAB35, PLCG2, SQLE, DDX41, ADM, SEMA6A, SPANXC, ACACA, BCL2L10, DCLK1, PHC3, STC1, TREM2, HSPA6, RETNLB, ALDH18A1, SP7, IL27RA, EPHA7, ACVR2B, APOBEC3G, CCL16, IFI27, ATG10, MYL2,
MLH3, TAGLN, PLD2, MAML3, ABL2, COL5A1, SDC2, TCL1A, COL4A1, DSC2, TSC1, CHAC1, PPARGC1B, APLNR, UCHL5, CLDN3, CENPA, PLEKHA5, SEMA3B, ADCY10, CFTR, APOBEC3A, LY96, TEAD2, MTHFD2,
AQP3, RAD51B, TRIM29, IL1R2, HPGDS, HOXA5, PTPRZ1, AMFR, ECT2, SIN3A, RPL11, RAP1GAP, FRS2, MEF2C, RAB31, WNT10B, CYP2D6, PLIN2, MARK2, IL19, FZD8, NLRP7, JARID2, FZD3, MAP2K7,
SMARCA5, CIDEB, PRKCB, VDAC2, ITGB8, UBC, CCNC, ADH1A, FGR, WNT7A, CENPE, LGALS8, CHD4, GRIN2A, TRPA1, SYNGAP1, USP1, BCL2L12, EEF2K, TICAM1, MCOLN1, MTHFD1, PTPRJ, C1QC, PIAS4,
CTSC, CMBL, HLA-DMB, ULK2, FZD6, RHAG, PFN1, SP3, LIAS, FZD4, CT83, IL18R1, ASGR1, IFI6, NSMCE3, MAML2, TRIM21, PGAM1, RRAD, LSM2, CCR4, HLA-DOA, GINS2, PTCH2, GADD45B,
MKNK1, FLNC, GYPC, SAG, RAD18, EIF4B, PPIB, TRAF2, BMP1, EFNA4, TAB1, NFATC3, PDK2, ARHGEF2, MAP2K6, DYRK1A, TREM1, PCLO, SMC3, HTRA2, PRDX2, TRPV4, SOX17, IMPDH2, CCNG1,
NUP98, SIK1, SCGB2A2, RHOH, ABCC5, FGFBP2, ACTN4, NNMT, HOXD10, BMPR1A, OGT, MEFV, PML, COX4I1, ZYX, SHC4, SMAD5, ANK1, RAP1A, CT45A1, SIAH1, LGALS3BP, SETD1A, RHOJ, PER2,
MECP2, SART3, LPAR2, ELK4, NUSAP1, MLPH, GAST, FOXK1, SRGN, DSP, TRIM27, EXOC2, SOX18, BCL9, UGT1A6, GBP5, TMEM200B, DYNC1I2, HIC1, CHD1, ID4, KDM1B, CXADR, TMSB4X, KCNH4,
POLL, MTA1, IGSF8, DFFB, IL13RA1, HSPH1, OAS3, CBS, PRTN3, MCM6, MNT, NKRF, SEPTIN9, DAPK3, MALT1, CMTM4, GREM1, CDCP1, GAS1, PRKCI, PIAS3, CYP17A1, KAT6A, CIP2A, ERCC4,
HELLS, CYP2C9, PC, LYZ, NOX5, MT2A, AGO1, LPP, LDHC, CRTAM, CLEC4A, GP2, CHMP2A, TMC8, SERPINF1, RHOQ, SRSF6, TOM1, CMA1, HNRNPL, RYR2, CLEC11A, IFNL2, NSUN2, CCL26,
USF1, MS4A4A, GCLM, MAPT, C4A, FGL2, SERPINH1, VPS4A, OBSCN, REEP5, CHIA, LOXL4, CRH, PHB2, SMARCA1, ADAM15, ITGA9, PYCR1, SATB2, MEIS1, NCOA2, IFI44, S100A9, THPO, TECR,
FUBP1, FTL, HNRNPD, DDX56, IL6ST, BGLAP, TUBB2A, SHARPIN, MMP15, FMNL2, RAD17, CBLL1, KRT16, CD84, MAP4K4, PRODH, RPS27, KNSTRN, PABPC1, GOLM1, UGT1A10, GFM1, HDGFL1, TPO, PLP2,
RAP2B, SKIL, NLRP12, MMP23B, PHIP, HSPD1, HK1, NSD1, STEAP3, UGT1A4, IFNLR1, CKS1B, RXRG, PLK4, PTPRK, SEMA3F, KDM4B, IGLL5, MT1G, NR2F1, TSHR, TRPM3, EIF3F, UGT1A1, CLSPN,
BAG3, UGCG, UGT1A8, E2F7, TAB2, CITED1, NRCAM, DIAPH3, CCL23, SEMA7A, TNS3, PHLPP2, SERPINB4, SETMAR, LPAR6, CD109, PERP, AEBP1, ATAD2, ACO2, IL23A, EMCN, UGT1A7, TNFRSF13C, H2BC5,
VAV3, TH, ZNRF3, RHD, GYPA, ADGRG6, PTPN14, KRT6A, DOCK3, RXRA, XDH, MCM5, NTN1, DIAPH1, SMARCE1, KDM5D, GJB2, ACTA1, SUMO2, PPP2CA, KIR3DL2, PLK2, RBM3, EFNB3, ECM1,
ACVR1C, MRPS7, NBN, RSAD2, LPAR3, TPM1, TRPV6, GFI1, RAD23B, MAOA, LRRK2, FZD10, TLR10, ITGA11, GPER1, CDK19, CRY2, ST3GAL1, LOXL3, RECQL4, HLA-DOB, RAB5B, SOX6, MYH11, KMT5A,
USP11, CLEC4E, PLEC, S1PR2, BAG6, GABPB1, IL31, ANK3, ISG20, SUCLG2, FDFT1, ACO1, TOMM20, PTAFR, KLK6, PROCR, LLGL1, MVP, RANBP2, BHLHE41, ACSS1, KDM2B, CEMIP, LIG4, CDC45,
AKR1C3, HOXA7, PBX1, KIF23, PRMT6, COL4A3, TACR1, SLC38A1, ACD, IFITM3, MACROH2A2, PDK4, DST, BMP2K, LOXL1, SAA1, TPSAB1, RARG, PIK3R5, F2, ADAMTS1, RIPK2, EED, SERPINA5, TARBP2,
CDK16, MYOM2, PTPRB, CCNT1, STIM2, ENTPD2, ACAN, RBBP4, IL9R, CDH15, AMACR, IVL, GC, DUSP2, NSD3, ITGB7, TKTL1, DTL, DLK1, PCSK1, CBX7, EIF5A2, CD53, NUF2, SETD7,
AIRE, SDHAF2, LY6K, SMAD6, C5AR2, IL22RA1, ZNF750, BTN2A1, SDF4, BACE1, GRHL2, GBP4, PPIF, CREM, DPYD, GLUD1, ST3GAL5, HNF1B, G3BP1, MAP3K13, CDC27, PGAM4, EGR3, DNMT3L, RING1,
REV1, CUX1, ALDH2, CDK10, PCGF2, ESRRB, CLTC, NR1I2, PRKCQ, SLC38A2, AIMP1, RARS1, KCNH2, PBX3, MUC2, ACTG1, MBP, PFKFB4, RASSF5, DDX21, GRB7, H2AB1, FANCM, MAT2A, BTN3A2,
SOCS5, RAP1B, CCL14, TCL1B, NCF1, CYP11A1, TAP1, SERPINB1, EPHA5, ALDH1L2, NEDD4L, NFIC, GRK2, CAV2, AFF1, PARVA, PIR, CHD7, CD300C, FOXD1, TRIM44, ARF3, MYOCD, LPCAT3, ABCG1,
RALY, USH2A, GRPR, UNG, AHNAK2, STAG1, GOLGA2, ARHGAP1, PPP2R2A, PDE4A, TUBA1B, DDX60, MECOM, BAG1, RHOG, OSMR, SIRT4, CUL4B, PNPLA2, JCHAIN, SOX1, COL6A3, CDC42BPA, ACTL6A, PTPN13,
ZC3H12A, PPP2R1B, PRDX3, LAMC1, SMAD9, HCAR1, CYP2C19, C12orf57, HEY2, RAP2A, RFXAP, ADGRB1, HAGH, NOS1, ERAP2, NAB2, KIF4A, PIAS1, CEBPD, CYP2E1, ARHGDIB, INSM1, TP53BP2, MAP4K1, SIGLEC6,
CD300A, DAAM1, RPS20, STAMBP, WDR77, MFN1, IL37, RNF8, AGTR1, KHDRBS1, PGD, SNAP23, CSMD1, S1PR3, YWHAE, PPP1CA, HOXA10, XRCC2, CDCA5, SLC29A1, CPA4, PRSS58, SPDEF, TOPBP1, LAMB3,
NTSR1, IRAK3, PTH, KANSL3, MUC5B, GPR132, H2BC4, MYL12B, HOXB9, CEP55, C1S, ABCE1, MAGEE1, MXI1, TRAF5, GTPBP4, CDK3, ACHE, PCSK5, COL5A2, NCAPG, CSAG1, SEMA4A, TRPC1, TBX1,
CSE1L, MZB1, MAGEH1, MAD2L1, TPMT, DHDH, CRABP2, ESAM, NR2F2, PFKFB2, FLI1, USP4, COL6A1, BMX, DNAJA4, TRPS1, KLRC3, LRPPRC, DNM2, AKAP9, RRAGD, NR1D1, NCOA1, EPOR, HMGCS1,
IL18BP, RRM2B, RTEL1, HEXIM1, ADAM19, DEFB4A, SDC3, DRAM1, CAMK4, ASXL2, PLXND1, EIF3C, CSTB, EPHB1, TMEM97, FANCI, RUBCN, BTN1A1, FOXQ1, IRF6, PCBP1, WNT2B, PIK3C2G, MZF1, CDH6,
TSPO, FBXO11, AMER1, TXN2, EDN2, LPL, NEUROD1, ACAT1, EP400, DEPDC1B, DSG1, NPY, KDELR3, MAOB, CST6, AGRN, SLC27A1, STC2, RSPO3, QKI, CRY1, ACP5, H2BC3, REV3L, SIGMAR1,
GABARAP, RUVBL1, FAM3C, ESM1, PAK5, PPT1, HPGD, CD93, DHH, ACVR1, ATG101, NPIPA1, VIP, SEMA4F, BASP1, SMG1, MAFB, NR0B1, LAMA3, PHF19, WARS1, SSX5, E2F5, EIF4A3, CLOCK,
FMR1, WDR74, TNS4, LMO2, H2BC12, LGR4, FPR2, CTU1, SFRP4, KLF9, ZFP36, HYAL1, H2BC1, PRKAA1, AGK, FXR1, COL6A2, KCNMA1, TNRC6A, MAP3K3, PPP3R1, LAMA1, SEC61A1, NTF3, NTF4,
LRPAP1, MUC5AC, H2BC15, WNT6, WWP1, IL33R, DEFB129, MAGEC3, LEPR, PTTG2, STK24, PRG4, ITGB6, PRKD2, PLK3, OASL, S1PR5, ONECUT2, PADI4, PRKCE, HES1, PPP2R5A, HRNR, NAPRT, UBR5,
PIKFYVE, UCP2, E2F6, CNOT1, HSH2D, CRABP1, HPX, POLI, GAGE12G, TAGLN2, DCD, MOG, NTS, S100A12, COL12A1, CUL5, ACOD1, GCNT2, NXN, CLEC2D, PSMD14, ZNF217, RNH1, NUAK2, ENPP1,
PODXL, PSME2, HIF1AN, SART1, TMSB10, TRPC5, DGKZ, BMP6, RAB4A, MAGEB1, RETN, SPRED2, CTC1, RBM8A, BCHE, AKR1C1, HYAL2, POU2F3, ATRIP, SMYD3, SESN1, PITX1, SERPINF2, MC4R, H2BC9,
SLC16A7, DDX43, S100A16, CST7, METTL1, AQP1, SLC34A2, SLC7A1, SULF2, SULF1, MCU, GPR55, TBXT, SPTA1, CTNNA1, GNA14, PLA2G4A, INCENP, PEG3, FST, DAB2IP, RAB25, SEMA3E, HP, CCNF
